# protein serine kinase activity

Organism: Caenorhabditis elegans
Source: Gene Ontology annotations
Aspect: molecular function
Evidence codes: EXP inferred from experiment; IDA direct assay; IEA electronic annotation; IGI genetic interaction; ISS sequence or structural similarity

Catalysis of the reactions: ATP + protein serine = ADP + protein serine phosphate.

Genes annotated directly (42):
- ttn-1 (Ig-like domain-containing protein;Titin;Titin homolog): enables, EXP PMID:12381307; EXP PMID:18390597; IEA
- jnk-1 (Stress-activated protein kinase jnk-1): enables, EXP PMID:10393177; EXP PMID:11566876; EXP PMID:11738026; EXP PMID:15767565; 1 more
- egl-4 (cGMP-dependent protein kinase;cGMP-dependent protein kinase egl-4): enables, EXP PMID:11181837; EXP PMID:12571101; EXP PMID:21573134; IEA
- mek-1 (Dual specificity mitogen-activated protein kinase kinase mek-1): enables, EXP PMID:15116070; IEA
- sgk-1 (Serine/threonine-protein kinase sgk-1): enables, EXP PMID:15068796; IEA
- pkc-2 (Protein kinase C;Protein kinase C-like 2): enables, EXP PMID:22593072; IDA (has input unc-18) PMID:28716951; IEA
- cdk-5 (Cyclin-dependent-like kinase 5): enables, EXP PMID:20510931; IEA
- famk-1 (Extracellular serine/threonine protein kinase CeFam20): enables, EXP PMID:23754375; IEA
- mpk-1 (Mitogen-activated protein kinase mpk-1): enables, EXP PMID:20624915; IEA
- dkf-1 (Serine/threonine-protein kinase dkf-1): enables, EXP PMID:16613841; EXP PMID:16613842; EXP PMID:17728253; IEA
- vrk-1 (Serine/threonine-protein kinase VRK1): enables, EXP PMID:17170708; IEA
- mbk-2 (Dual specificity tyrosine-phosphorylation-regulated kinase mbk-2): enables, EXP PMID:17869113; EXP PMID:18199581; EXP PMID:19879842; EXP PMID:25535836; 1 more
- gck-3 (Germinal center kinase 3): enables, EXP PMID:18049475; EXP PMID:20595048; IEA
- dkf-2 (Serine/threonine-protein kinase dkf-2): enables, EXP PMID:17728253; EXP PMID:19371715; IEA
- kin-1 (cAMP-dependent protein kinase catalytic subunit): enables, EXP PMID:9299544; IEA
- pmk-3 (Mitogen-activated protein kinase pmk-3;mitogen-activated protein kinase): enables, EXP PMID:11703092; IEA
- cdk-12 (Cyclin-dependent kinase 12): enables, EXP PMID:23903194; IEA
- kgb-1 (GLH-binding kinase 1): enables, EXP PMID:15116070; IEA
- nsy-1 (Mitogen-activated protein kinase kinase kinase nsy-1;mitogen-activated protein kinase kinase kinase): enables, EXP PMID:11336672; EXP PMID:11751572; IEA
- wnk-1 (Serine/threonine-protein kinase WNK): enables, EXP PMID:18049475; IEA
- jkk-1 (Dual specificity mitogen-activated protein kinase kinase jkk-1): enables, EXP PMID:10393177; IEA
- max-2 (Serine/threonine-protein kinase max-2;non-specific serine/threonine protein kinase): enables, EXP PMID:20008556; IEA
- unc-43 (Calcium/calmodulin-dependent protein kinase II association-domain domain-containing protein;Calcium/calmodulin-dependent protein kinase type II): enables, EXP PMID:16079277; IEA
- pkc-3 (Protein kinase C-like 3): enables, EXP PMID:9422779; IEA
- sek-1 (Dual specificity mitogen-activated protein kinase kinase sek-1): enables, EXP PMID:11751572; IGI with pmk-1 (has input rnt-1) PMID:22308034; IEA
- mak-1 (MAP kinase-activated protein kinase mak-1): enables, EXP PMID:25851606; IEA
- mom-4 (Mitogen-activated protein kinase kinase kinase mom-4): enables, EXP PMID:10391246; EXP PMID:11323434; IEA
- pmk-1 (Mitogen-activated protein kinase pmk-1): enables, EXP PMID:11703092; EXP PMID:16166371; EXP PMID:22308034; IEA
- mlk-1 (Mitogen-activated protein kinase kinase kinase mlk-1): enables, EXP PMID:15116070; EXP PMID:20008556; IEA
- pek-1 (Eukaryotic translation initiation factor 2-alpha kinase pek-1): enables, EXP PMID:10677345; IEA
- bub-1 (Mitotic checkpoint serine/threonine-protein kinase bub-1): enables, EXP PMID:24567362; IEA
- pak-1 (Serine/threonine-protein kinase pak-1): enables, EXP PMID:8824291; IEA
- sad-1 (Serine/threonine kinase SAD-1): enables, EXP PMID:20023164; IEA
- unc-51 (Serine/threonine-protein kinase unc-51): enables, EXP PMID:15539493; IEA
- kin-29 (Serine/threonine-protein kinase kin-29): enables, EXP PMID:15840165; IEA
- cdk-4 (Cyclin-dependent kinase 4 homolog): enables, EXP PMID:25562820; IEA
- pmk-2 (Mitogen-activated protein kinase pmk-2;mitogen-activated protein kinase): enables, EXP PMID:11703092; IEA
- unc-22 (Twitchin;non-specific serine/threonine protein kinase): enables, EXP PMID:18390597; IEA
- mbk-1 (Dual specificity tyrosine-phosphorylation-regulated kinase mbk-1): enables, EXP PMID:12618396; IEA
- plk-2 (Serine/threonine-protein kinase plk-2): enables, EXP PMID:22018921; IEA
- pct-1 (Cyclin-dependent kinase 17): enables, EXP PMID:20510931; IEA
- zak-1 (Mitogen-activated protein kinase kinase kinase zak-1): enables, ISS

Genes annotated directly: enables, IEA (59):
- aak-1 (5'-AMP-activated protein kinase catalytic subunit alpha-1)
- aak-2 (5'-AMP-activated protein kinase catalytic subunit alpha-2)
- air-2 (Aurora/IPL1-related protein kinase 2)
- akt-1 (Serine/threonine-protein kinase akt-1)
- akt-2 (Serine/threonine-protein kinase akt-2)
- atl-1 (Serine/threonine-protein kinase ATR;non-specific serine/threonine protein kinase)
- C01C4.3 (Protein kinase domain-containing protein;Putative serine/threonine-protein kinase C01C4.3)
- C03C10.2 (Putative casein kinase I C03C10.2)
- cdk-1 (Cyclin-dependent kinase 1)
- cdk-8 (Cyclin-dependent kinase 8)
- cdk-9 (putative cyclin-dependent kinase 9)
- cdkl-1 (Cyclin-dependent kinase-like 1;cyclin-dependent kinase)
- chk-1 (Serine/threonine-protein kinase chk-1)
- chk-2 (Serine/threonine-protein kinase chk-2)
- ckk-1 (Calcium/calmodulin-dependent protein kinase kinase)
- cmk-1 (Calcium/calmodulin-dependent protein kinase type 1)
- cst-1 (Serine/threonine-protein kinase cst-1 37kDa subunit)
- F09C12.2 (Mitogen-activated protein kinase)
- F31E3.2 (Putative serine/threonine-protein kinase F31E3.2)
- flr-4 (Serine/threonine-protein kinase flr-4)
- gck-2 (Mitogen-activated protein kinase kinase kinase kinase)
- gskl-1 (Protein kinase domain-containing protein;Putative serine/threonine-protein kinase gskl-1)
- ikke-1 (Inhibitor of nuclear factor kappa-B kinase epsilon subunit homolog 1)
- ire-1 (Serine/threonine-protein kinase;non-specific serine/threonine protein kinase)
- K06H7.8 (Putative serine/threonine-protein kinase K06H7.1)
- kgb-2 (Stress-activated protein kinase JNK)
- kin-19 (Casein kinase I isoform alpha)
- kin-20 (Casein kinase I isoform delta)
- kin-3 (Casein kinase II subunit alpha)
- ksr-1 (Kinase suppressor of Ras A)
- let-363 (Target of rapamycin homolog)
- lin-45 (Raf homolog serine/threonine-protein kinase)
- mek-2 (Dual specificity mitogen-activated protein kinase kinase mek-2)
- mig-15 (Serine/threonine-protein kinase mig-15)
- mkk-4 (MAP kinase kinase mkk-4)
- mpk-2 (Mitogen-activated protein kinase)
- mrck-1 (Serine/threonine-protein kinase mrck-1;non-specific serine/threonine protein kinase)
- nekl-4 (Serine/threonine-protein kinase D1044.8)
- pdk-1 (3-phosphoinositide-dependent protein kinase 1)
- pink-1 (Serine/threonine-protein kinase pink-1, mitochondrial)
- pkc-1 (Protein kinase C;Protein kinase C-like 1B)
- plk-1 (Serine/threonine-protein kinase plk-1)
- plk-3 (Serine/threonine-protein kinase plk-3)
- riok-1 (Serine/threonine-protein kinase RIO1)
- riok-3 (Serine/threonine-protein kinase RIO3)
- rskn-1 (Putative ribosomal protein S6 kinase alpha-1;Ribosomal protein S6 kinase)
- rskn-2 (Putative ribosomal protein S6 kinase alpha-2;Ribosomal protein S6 kinase)
- rsks-1 (Ribosomal protein S6 kinase beta)
- sel-5 (Serine/threonine-protein kinase sel-5)
- smg-1 (Serine/threonine-protein kinase smg-1)
- spe-6 (Serine/threonine-protein kinase spe-6)
- spk-1 (Serine/threonine-protein kinase spk-1)
- tlk-1 (Protein kinase domain-containing protein;Serine/threonine-protein kinase tousled-like 1)
- tpa-1 (Protein kinase C-like 1)
- wee-1.1 (Membrane-associated tyrosine- and threonine-specific cdc2-inhibitory kinase wee-1.1)
- wee-1.3 (Membrane-associated tyrosine- and threonine-specific cdc2-inhibitory kinase wee-1.3)
- ZK507.1 (Putative serine/threonine-protein kinase ZK507.1)
- ZK524.4 (SNF-related serine/threonine-protein kinase)
- zyg-1 (putative serine/threonine-protein kinase zyg-1)

Genes annotated directly: enables, ISS; IEA (34):
- ark-1 (Ack-related non-receptor tyrosine kinase)
- atm-1 (Serine/threonine-protein kinase ATM)
- cdk-11.1 (Cyclin-dependent kinase 11.1)
- cdk-11.2 (Cyclin-dependent kinase 11.2)
- cdk-2 (Cyclin-dependent kinase 2;cyclin-dependent kinase)
- cdk-7 (Cyclin-dependent kinase 7)
- csnk-1 (Casein kinase I gamma)
- dapk-1 (Death-associated protein kinase dapk-1;non-specific serine/threonine protein kinase)
- dlk-1 (Mitogen-activated protein kinase kinase kinase dlk-1)
- dyf-5 (Serine/threonine-protein kinase dyf-5)
- F47F2.1 (cAMP-dependent protein kinase, catalytic subunit-like)
- gck-1 (Germinal center kinase 1;non-specific serine/threonine protein kinase)
- gcn-2 (Eukaryotic translation initiation factor 2-alpha kinase gcn-2)
- hpk-1 (Homeodomain-interacting protein kinase 1)
- kin-18 (Serine/threonine-protein kinase SULU)
- let-502 (Rho-associated protein kinase let-502)
- lit-1 (Serine/threonine kinase NLK)
- lrk-1 (Leucine-rich repeat serine/threonine-protein kinase 1)
- mak-2 (MAP kinase-activated protein kinase mak-2)
- mapk-15 (Mitogen-activated protein kinase 15)
- mnk-1 (MAP kinase-interacting serine/threonine-protein kinase mnk-1)
- nekl-2 (Serine/threonine-protein kinase nekl-2)
- nekl-3 (Serine/threonine-protein kinase nekl-3)
- pak-2 (Serine/threonine-protein kinase pak-2)
- par-1 (Serine/threonine-protein kinase par-1)
- par-4 (Serine/threonine-protein kinase par-4)
- pig-1 (Maternal embryonic leucine zipper kinase)
- pik-1 (Pelle-like serine/threonine-protein kinase pik-1)
- prk-2 (Serine/threonine-protein kinase prk-2)
- riok-2 (Serine/threonine-protein kinase RIO2)
- sax-1 (Serine/threonine-protein kinase sax-1)
- sma-5 (Mitogen-activated protein kinase sma-5;Protein kinase domain-containing protein)
- wts-1 (Serine/threonine-protein kinase WARTS homolog)
- zyg-8 (Serine/threonine-protein kinase zyg-8)

Identifier: GO:0106310
Synonyms: protein-serine kinase activity
Parent terms: is a protein kinase activity
